Organism: Drosophila melanogaster
Source: Gene Ontology annotations
Aspect: molecular function
Evidence codes: ISS sequence or structural similarity

Genes annotated directly (1):
- CG2017 (uncharacterized protein): enables, ISS

GO term: alpha-aminoacyl-tRNA binding
Binding to an alpha-aminoacyl-tRNA.
Identifier: GO:1904678
Parent terms: is a RNA binding
